Disease: Pneumovirus Infections
Species: Rattus norvegicus
Database: Rat Genome Database disease ontology annotations
Description: Infections with viruses of the genus PNEUMOVIRUS, family PARAMYXOVIRIDAE. This includes RESPIRATORY SYNCYTIAL VIRUS INFECTIONS, an important cause of respiratory disease in humans.
Identifier: DOID:9001953
Synonyms: pneumovirus infection
Parent terms: is a Pneumovirinae infections
Child terms with annotated genes: respiratory syncytial virus infectious disease (65)
Evidence codes: ISO sequence orthology

Genes annotated directly (3):
- Il21 (interleukin 21): ISO PMID:22238461
- Il21r (interleukin 21 receptor): ISO PMID:22238461
- Pdcd1 (programmed cell death 1): treatment, ISO PMID:25339663

Further genes annotated to more specific terms (64):
- Ace2 (angiotensin converting enzyme 2)
- Aicda (activation-induced cytidine deaminase)
- Ccl1 (C-C motif chemokine ligand 1)
- Ccl11 (C-C motif chemokine ligand 11)
- Ccl17 (C-C motif chemokine ligand 17)
- Ccl5 (C-C motif chemokine ligand 5)
- Ccr5 (C-C motif chemokine receptor 5)
- Cd1d1 (CD1d1 molecule)
- Cd274 (CD274 molecule)
- Cd28 (Cd28 molecule)
- Cftr (CF transmembrane conductance regulator)
- Cx3cr1 (C-X3-C motif chemokine receptor 1)
- Cxcl1 (C-X-C motif chemokine ligand 1)
- Cxcl10 (C-X-C motif chemokine ligand 10)
- Cxcl9 (C-X-C motif chemokine ligand 9)
- Cxcr3 (C-X-C motif chemokine receptor 3)
- Dnase1 (deoxyribonuclease 1)
- Gc (vitamin D binding protein)
- Icam1 (intercellular adhesion molecule 1)
- Ifng (interferon gamma)
- Il10 (interleukin 10)
- Il13 (interleukin 13)
- Il17a (interleukin 17A)
- Il18 (interleukin 18)
- Il1rl1 (interleukin 1 receptor-like 1)
- Il27 (interleukin 27)
- Il2ra (interleukin 2 receptor subunit alpha)
- Il33 (interleukin 33)
- Il5 (interleukin 5)
- Il5ra (interleukin 5 receptor subunit alpha)
- Il6 (interleukin 6)
- Il9 (interleukin 9)
- Irf1 (interferon regulatory factor 1)
- Marco (macrophage receptor with collagenous structure)
- Mill1 (MHC I like leukocyte 1)
- Mir21 (microRNA 21)
- Mmp2 (matrix metallopeptidase 2)
- Mmp9 (matrix metallopeptidase 9)
- Muc5ac (mucin 5AC, oligomeric mucus/gel-forming)
- Mx1 (MX dynamin like GTPase 1)
- Ngf (nerve growth factor)
- Ngfr (nerve growth factor receptor)
- Nos2 (nitric oxide synthase 2)
- Pde12 (phosphodiesterase 12)
- Ripk3 (receptor-interacting serine-threonine kinase 3)
- Rsad2 (radical S-adenosyl methionine domain containing 2)
- RT1-M3-1 (RT1 class Ib, locus M3, gene 1)
- Sarm1 (sterile alpha and TIR motif containing 1)
- Scgb1a1 (secretoglobin family 1A member 1)
- Sftpa1 (surfactant protein A1)
- Sftpb (surfactant protein B)
- Sftpc (surfactant protein C)
- Sftpd (surfactant protein D)
- Tac1 (tachykinin, precursor 1)
- Tacr1 (tachykinin receptor 1)
- Ticam1 (TIR domain containing adaptor molecule 1)
- Tlr2 (toll-like receptor 2)
- Tlr3 (toll-like receptor 3)
- Tlr4 (toll-like receptor 4)
- Tlr6 (toll-like receptor 6)
- Tlr7 (toll-like receptor 7)
- Tlr8 (toll-like receptor 8)
- Tnf (tumor necrosis factor)
- Tslp (thymic stromal lymphopoietin)
